# G protein-coupled acetylcholine receptor signaling pathway

Organism: Caenorhabditis elegans
Source: Gene Ontology annotations
Aspect: biological process
Evidence codes: IDA direct assay; IEA electronic annotation; IGI genetic interaction; IMP mutant phenotype

A G protein-coupled receptor signaling pathway initiated by a ligand binding to an acetylcholine receptor on the surface of a target cell, and ends with regulation of a downstream cellular process, e.g. transcription.

Genes annotated directly (5):
- gar-3 (Muscarinic acetylcholine receptor gar-3): involved in, IGI with gpb-2 PMID:15238517; IMP PMID:15238517
- goa-1 (Guanine nucleotide-binding protein G(o) subunit alpha): involved in, IEA
- gpb-2 (Guanine nucleotide-binding protein subunit beta-2): involved in, IGI with gar-3 PMID:15238517; IMP PMID:15238517
- kqt-1 (Potassium voltage-gated channel subfamily KQT member 5): involved in, IDA PMID:15797864
- kqt-3 (Potassium voltage-gated channel subfamily KQT member 1): involved in, IDA PMID:15797864

Further genes annotated to more specific terms (2):
gar-1, gar-2

Identifier: GO:0007213
Synonyms: acetylcholine receptor signalling, muscarinic pathway; G-protein coupled acetylcholine receptor signaling pathway; muscarinic acetylcholine receptor signaling pathway
Parent terms: is a G protein-coupled receptor signaling pathway; is a acetylcholine receptor signaling pathway
Child terms with annotated genes: adenylate cyclase-inhibiting G protein-coupled acetylcholine receptor signaling pathway (3)
